GO0033691 sialic acid binding
Homo sapiens, miEAA, miRWalk GO mature

microRNAs (9):
- hsa-miR-221-3p
- hsa-miR-335-5p
- hsa-miR-1256
- hsa-miR-17-3p
- hsa-miR-17-5p
- hsa-miR-26b-5p
- hsa-miR-222-3p
- hsa-miR-31-5p
- hsa-miR-155-5p
